Homocysteine Measurement
Homo sapiens, Harmonizome dataset DisGeNET Gene-Phenotype Associations

A homocysteine measurement is the quantification of homocsyteine in blood or urine and is used in the diagnosis of B12 and/or folate deficiency, and as part of a cardiac risk assessment. (Experimental Factor Ontology, EFO_0004578)

Link: https://www.disgenet.org/browser/0/1/0/C2242817
Set type: phenotype
Association: gene-phenotype associations curated from genetic association studies
Measurement: genetic association by data aggregation from genome-wide association and other genetic association studies

Genes (21):
ABO ADAMTS13 ALDH1L1 C1orf167 CBS CD2AP CPS1 CUBN FANCA FGF21 GABBR2 GTPBP10 MFN2 MMACHC MTHFR MTR NOX4 PRDX1 PSPH SLC17A3 TRDMT1
